Organism: Arabidopsis thaliana
Source: Gene Ontology annotations
Aspect: molecular function
Evidence codes: EXP inferred from experiment; IDA direct assay; IEA electronic annotation

Genes annotated directly (2):
- HSP17.6A (heat shock protein 17.6A): enables, IDA PMID:11576425
- HSP90.1 (heat shock-like protein): enables, EXP PMID:26714171; IEA

Genes annotated directly: enables, IEA (28):
- Hsp89.1 (HEAT SHOCK PROTEIN 89.1)
- AT5G26360 (TCP-1/cpn60 chaperonin family protein)
- AT3G18190 (TCP-1/cpn60 chaperonin family protein)
- HSP81-2 (heat shock protein 81-2)
- CPN60A (chaperonin-60alpha)
- HSP60-3A (heat shock protein 60-3A)
- HSP81-3 (heat shock protein 81-3)
- HSP60 (heat shock protein 60)
- Cpn60beta4 (TCP-1/cpn60 chaperonin family protein)
- AT3G03960 (TCP-1/cpn60 chaperonin family protein)
- CLPX (CLP protease regulatory subunit X)
- AT5G20890 (TCP-1/cpn60 chaperonin family protein)
- TCP-1 (T-complex protein 1 alpha subunit)
- CPN60B (chaperonin 60 beta)
- CR88 (Chaperone protein htpG family protein)
- AT1G67760 (TCP-1/cpn60 chaperonin family protein)
- Cpn60beta2 (TCP-1/cpn60 chaperonin family protein)
- HSP60-2 (heat shock protein 60-2)
- AT3G02530 (TCP-1/cpn60 chaperonin family protein)
- AT5G49840 (ATP-dependent Clp protease)
- SHD (Chaperone protein htpG family protein)
- AT5G16070 (TCP-1/cpn60 chaperonin family protein)
- Cpn60alpha2 (TCP-1/cpn60 chaperonin family protein)
- AT3G11830 (TCP-1/cpn60 chaperonin family protein)
- AT1G33360 (ATP-dependent Clp protease)
- Hsp81.4 (HEAT SHOCK PROTEIN 81.4)
- Cpn60beta3 (TCP-1/cpn60 chaperonin family protein)
- AT1G24510 (TCP-1/cpn60 chaperonin family protein)

GO term: ATP-dependent protein folding chaperone
Binding to a protein or a protein-containing complex to assist the protein folding process, driven by ATP hydrolysis.
Identifier: GO:0140662
Parent terms: is a protein folding chaperone; is a ATP-dependent activity
